Organism: Candida tropicalis MYA-3404
Source: Gene Ontology annotations
Aspect: biological process
Evidence codes: IEA electronic annotation

Genes annotated directly (2):
- ACT1 (actin): acts upstream of or within, IEA
- ERG11 (sterol 14-demethylase): acts upstream of or within, IEA

Further genes annotated to more specific terms (1):
- ERG6 (sterol 24-C-methyltransferase)

GO term: membrane raft polarization
The clustering and aggregation of a membrane into domains. This serves as a mechanism to compartmentalize cellular activities and to establish cell polarity.
Identifier: GO:0001766
Synonyms: lipid raft polarization; membrane polarization
Parent terms: is a membrane raft distribution
Child terms with annotated genes: plasma membrane raft polarization (1)
